MP:0005560 decreased circulating glucose level
Mus musculus, Enrichr library MGI Mammalian Phenotype 2017

Set type: genes associated with a phenotype

Genes (260):
Abcc8, Abhd5, Acadm, Acap1, Acer1, Acsl5, ACSM2A, Actb, Adamts19, Adcy3, Agl, Agpat1, Akap9, Akt2, Ap1m2, Ap4e1, Apoa2, Apoe, Arrdc3, Asxl1, Atf4, Atxn2, Baz1b, Bcat2, Bmal1,
Brd2, Brpf3, Bscl2, Bzw2, C16ORF89, C1qa, C3, C5ORF30, Cacna2d3, Cdc20, Cdk5rap1, Cdkal1, Cdo1, Cebpa, Ces1g, Chn1, Chrm3, Cidec, Clcn3, Clpp, Cnot3, Col1a1, Col1a2, Cpt1a, Crbn,
Crtc2, Cxcl14, Cxcr2, Cyp27b1, Dbh, Decr1, Dgat1, Dnaja4, Dnajc8, Dusp4, E2f1, Edn2, Eif2b5, Elmod1, Emc10, Enc1, Epb41l4a, Epgn, Epm2aip1, Ercc1, Esr2, Fabp3, Fabp5, Fgf21, Fmo5,
Foxi2, Foxo6, G6pc1, G6pc2, Galnt18, Gatm, Gc, Gbe1, Gcgr, Ghr, Ghrhr, Ghrl, Ghsr, Gimap6, Gk, Glmp, Gmds, Gnao1, Gnas, Gnmt, Gpat3, Gpr68, Grb7, Gsk3a, Gsk3b,
Gys2, H6pd, Hadh, Hadhb, Hif1an, Hook3, Hpse2, Hsd11b1, Hsd17b1, Hsf2, Hsf2bp, Htr2c, Hyal3, Ift88, Igf1, Ikbke, Inpp5k, Ipo11, Irs1, Irs4, Itch, Itga8, Izumo1r, Jund, Kif1b,
Klf15, Lclat1, Lep, Lepr, Lmna, Lpcat3, Lrp6, Magel2, Gck, Mapk13, Mapk14, Mapk8, Mbd5, Med11, Mettl16, Mier1, Atr, Mrps25, Mstn, Mag, Mtf1, Myo7b, Nacad, Nampt, Ncald,
Ncoa3, Nemf, Nfe2l1, Nos3, Notch3, Npm3, Nqo1, Nr1h4, Nr2c2, Nrn1l, Nsun2, Oasl2, Ocstamp, Onecut1, Osm, Pank1, Parvb, Pck1, Pcsk2, Pdk4, Pdyn, Pgr, Pik3r2, Pld3, Polg,
Pomgnt1, Pou3f3, Ppara, Ppargc1a, Ppp1r3b, Ppp3ca, Prkab2, Prokr1, Prpf6, Pthlh, Ptp4a3, Ptpn1, Ptpn11, PTPRVP, Rad21l, Rapgef3, Repin1, Retn, Retreg3, Rims2, Rint1, Rln3, Rnf10, Rnf213, Rrm2b,
Runx3, Samd4, Cd36, Scd1, Scube3, Senp2, Sertad2, Setd5, Sgf29, Spp1, Sgta, Sh3tc2, Sik1, Sik3, Sirt6, Slc12a1, Slc13a5, Slc46a1, Slc5a1, Slc5a2, Sms, Snord116, Snrpn, Snx15, Sod2,
Sorbs2, Spns2, Sptb, Sptssa, Sptssb, Sqstm1, Stx18, Stx19, Svep1, Sytl4, Tbc1d1, Tbc1d4, Tbx22, Tcf7l2, Tfap4, THUMPD3-AS1, Tmt1b, Tnf, Trap1, Trip10, Ttc28, Ttll6, Txnip, Ucp2, Ucp3,
Umod, Ush1c, Vcpkmt, Vezt, Wdr13, Wfs1, Whrn, Wwox, Ydjc, Zmpste24
